abnormal major salivary gland morphology
Mus musculus, Mouse Genome Informatics, Mammalian Phenotype annotations of single-gene genotypes

any structural anomaly of the three largest glands of the oral cavity that secrete most of the saliva, including the parotid, submandibular, and sublingual glands

Identifier: MP:0003792
Parent terms: is a abnormal salivary gland morphology
Child terms with annotated genes: abnormal parotid gland morphology (10); abnormal submandibular gland morphology (28); abnormal sublingual gland morphology (10)

Genes whose perturbation gives this phenotype (1):
- Nfib (nuclear factor I/B): Nfib<tm1Rmg>/Nfib<tm1Rmg> PMID:25403566

Further genes annotated to more specific terms (38):
- Bhlha15 (basic helix-loop-helix family, member a15)
- Btbd7 (BTB domain containing 7)
- Ccl21a (C-C motif chemokine ligand 21 (serine))
- Ccr7 (C-C motif chemokine receptor 7)
- Cftr (CF transmembrane conductance regulator)
- Coro1c (coronin, actin binding protein 1C)
- Crim1 (cysteine rich transmembrane BMP regulator 1)
- E2f1 (E2F transcription factor 1)
- Ece1 (endothelin converting enzyme 1)
- Edn1 (endothelin 1)
- Ednra (endothelin receptor type A)
- Egfr (epidermal growth factor receptor)
- Fas (Fas cell surface death receptor)
- Fgf10 (fibroblast growth factor 10)
- Fgfr2 (fibroblast growth factor receptor 2)
- Gnptab (N-acetylglucosamine-1-phosphate transferase, alpha and beta subunits)
- htd
- Kcnn4 (potassium intermediate/small conductance calcium-activated channel, subfamily N, member 4)
- Mmp14 (matrix metallopeptidase 14 (membrane-inserted))
- Muc19 (mucin 19)
- Nkx2-3 (NK2 homeobox 3)
- Pax6 (paired box 6)
- Pitx1 (paired-like homeodomain transcription factor 1)
- Prdm16 (PR domain containing 16)
- Ret (ret proto-oncogene)
- Rpgrip1l (Rpgrip1-like)
- Rrm2b (ribonucleotide reductase M2 B (TP53 inducible))
- Rxra (retinoid X receptor alpha)
- Satb2 (special AT-rich sequence binding protein 2)
- Sec23b (SEC23 homolog B, COPII coat complex component)
- Sh3pxd2a (SH3 and PX domains 2A)
- Shh (sonic hedgehog signaling molecule)
- Six1 (sine oculis-related homeobox 1)
- Tfcp2l1 (transcription factor CP2-like 1)
- Tk1 (thymidine kinase 1)
- Traf3ip2 (TRAF3 interacting protein 2)
- Twsg1 (twisted gastrulation BMP signaling modulator 1)
- Unk (unkempt family zinc finger)
